microRNA set: SPN
Species: Homo sapiens
Database: miEAA, miRTarBase mature

microRNAs (43):
- hsa-let-7b-5p
- hsa-let-7e-5p
- hsa-miR-1279
- hsa-miR-18a-3p
- hsa-miR-1913
- hsa-miR-3065-5p
- hsa-miR-3194-3p
- hsa-miR-324-3p
- hsa-miR-335-3p
- hsa-miR-337-3p
- hsa-miR-33b-3p
- hsa-miR-371a-3p
- hsa-miR-371b-3p
- hsa-miR-4666b
- hsa-miR-4707-3p
- hsa-miR-4722-5p
- hsa-miR-4735-5p
- hsa-miR-4768-3p
- hsa-miR-4775
- hsa-miR-4794
- hsa-miR-5001-3p
- hsa-miR-5007-3p
- hsa-miR-510-3p
- hsa-miR-515-3p
- hsa-miR-519e-3p
- hsa-miR-5589-3p
- hsa-miR-5691
- hsa-miR-574-5p
- hsa-miR-590-3p
- hsa-miR-664a-5p
- hsa-miR-6749-3p
- hsa-miR-6750-3p
- hsa-miR-6765-3p
- hsa-miR-6780a-3p
- hsa-miR-6791-3p
- hsa-miR-6805-3p
- hsa-miR-6818-5p
- hsa-miR-6829-3p
- hsa-miR-6867-5p
- hsa-miR-6881-3p
- hsa-miR-7113-3p
- hsa-miR-7159-5p
- hsa-miR-877-3p
